CDY2B (Homo sapiens): relations recorded in curated interaction databases

CDY2B interacts with ATF7IP (BioGRID) [PMID 33961781]; CALM1 (BioGRID) [PMID 16512683]; CALM2 (BioGRID) [PMID 16512683]; CALM3 (BioGRID) [PMID 16512683]; CDYL (BioGRID) [PMID 33961781]; CHCHD2 (IntAct/BioGRID) [PMID 24981860]; CLTCL1 (BioGRID) [PMID 33961781]; CUL4A (BioGRID) [PMID 21145461]; EHMT1 (BioGRID) [PMID 33961781]; EHMT2 (BioGRID) [PMID 33961781]; H2AC4 (IntAct/BioGRID) [PMID 24981860]; H2AC8 (IntAct/BioGRID) [PMID 24981860]; H4C1 (IntAct/BioGRID) [PMID 24981860]; H4C11 (IntAct/BioGRID) [PMID 24981860]; H4C12 (IntAct/BioGRID) [PMID 24981860]; H4C13 (IntAct/BioGRID) [PMID 24981860]; H4C14 (IntAct/BioGRID) [PMID 24981860]; H4C15 (IntAct/BioGRID) [PMID 24981860]; H4C16 (IntAct/BioGRID) [PMID 24981860]; H4C2 (IntAct/BioGRID) [PMID 24981860]; H4C3 (IntAct/BioGRID) [PMID 24981860]; H4C4 (IntAct/BioGRID) [PMID 24981860]; H4C5 (IntAct/BioGRID) [PMID 24981860]; H4C6 (IntAct/BioGRID) [PMID 24981860]; H4C8 (IntAct/BioGRID) [PMID 24981860].
CDY2B interacts with H4C9 (IntAct/BioGRID) [PMID 24981860]; MAPT (BioGRID) [PMID 29382714]; MECOM (BioGRID) [PMID 23858473]; MIER1 (BioGRID) [PMID 33961781]; MLLT11 (IntAct/BioGRID) [PMID 24981860]; MYCBP (IntAct/BioGRID) [PMID 24981860]; PRSS1 (IntAct/BioGRID) [PMID 24981860]; SETDB1 (BioGRID) [PMID 33961781]; SMPD2 (IntAct/BioGRID) [PMID 24981860]; SPIN1 (IntAct/BioGRID) [PMID 24981860]; SPIN2A (BioGRID) [PMID 33961781]; SPIN3 (BioGRID) [PMID 33961781]; WIZ (BioGRID) [PMID 33961781]; ZNF644 (BioGRID) [PMID 33961781].